MDH2 (Homo sapiens): relations recorded in curated interaction databases

MDH2 interacts with AAR2 (BioGRID) [PMID 28515276]; AARS2 (BioGRID) [PMID 32877691, 34079125]; AASS (BioGRID) [PMID 32877691]; ABCB7 (BioGRID) [PMID 32877691]; ACAA1 (BioGRID) [PMID 31536960]; ACAA2 (BioGRID) [PMID 31536960]; ACAD9 (BioGRID) [PMID 32877691]; ACADM (BioGRID) [PMID 32877691]; ACADVL (BioGRID) [PMID 32877691]; ACAT1 (BioGRID) [PMID 31536960, 32877691]; ACE2 (BioGRID) [PMID 36584595]; ACOT1 (BioGRID) [PMID 32877691]; ACOT2 (BioGRID) [PMID 32877691]; ACOT9 (BioGRID) [PMID 32877691]; ACTC1 (BioGRID) [PMID 30890647]; AFG3L2 (BioGRID) [PMID 32877691]; AGR2 (BioGRID) [PMID 30575818, 31436131]; AHCY (IntAct) [PMID 28877994]; AIFM1 (BioGRID) [PMID 34079125]; AIMP2 (BioGRID) [PMID 35546148]; AK3 (BioGRID) [PMID 31536960, 32877691]; AK4 (BioGRID) [PMID 32877691]; ALAS1 (BioGRID) [PMID 32877691]; ALDH2 (BioGRID/HPRD) [PMID 18319262, 32877691]; ALDH4A1 (BioGRID) [PMID 32877691].
MDH2 interacts with ALDH7A1 (BioGRID) [PMID 31536960]; ALDOA (BioGRID) [PMID 31536960]; ALYREF (BioGRID) [PMID 32877691]; ANGEL2 (BioGRID) [PMID 32877691]; ANXA1 (BioGRID) [PMID 35831314]; ANXA5 (BioGRID) [PMID 24981860]; ARHGAP24 (BioGRID) [PMID 36168627]; ASS1 (BioGRID) [PMID 35271311]; ATAD3A (BioGRID) [PMID 32877691]; ATF1 (BioGRID) [PMID 25192599]; ATF2 (BIND/IntAct/BioGRID) [PMID 15546613, 22304920]; ATP5F1A (IntAct/BioGRID) [PMID 22939629, 30021884]; ATP5F1B (BioGRID) [PMID 22939629, 32877691]; ATP5F1D (BioGRID) [PMID 32877691]; ATP5IF1 (BioGRID) [PMID 32877691]; ATP5MF-PTCD1 (BioGRID) [PMID 32877691]; ATP5PB (BioGRID) [PMID 32877691]; ATP5PD (BioGRID) [PMID 32877691]; ATP5PF (BioGRID) [PMID 32877691]; ATP5PO (BioGRID) [PMID 32877691]; ATPAF1 (BioGRID) [PMID 32877691]; AUH (BioGRID) [PMID 32877691]; BAP1 (BioGRID) [PMID 35446349]; BASP1 (BioGRID) [PMID 24981860]; BCS1L (BioGRID) [PMID 32877691].
MDH2 interacts with BIRC3 (BioGRID) [PMID 30948266]; BLVRB (BioGRID) [PMID 35271311]; BMI1 (IntAct) [PMID 34316702]; BRCA1 (BioGRID) [PMID 26831064]; C1QBP (BioGRID) [PMID 32877691]; C8orf82 (BioGRID) [PMID 32877691]; CALM1 (BioGRID) [PMID 24981860]; CALM2 (BioGRID) [PMID 24981860]; CALM3 (BioGRID) [PMID 24981860]; CALR (BioGRID) [PMID 24981860]; CAPZB (BioGRID) [PMID 35271311]; CARS2 (BioGRID) [PMID 31536960, 32877691]; CCDC8 (BioGRID) [PMID 24711643]; CCDC90B (BioGRID) [PMID 32877691]; CCNF (BioGRID) [PMID 33729478, 36114006]; CD274 (BioGRID) [PMID 32941674]; CDK2 (BioGRID) [PMID 21319273]; CFL1 (BioGRID) [PMID 26344197, 31536960]; CFTR (IntAct/BioGRID) [PMID 26618866, 29924966, 36012204]; CHCHD1 (BioGRID) [PMID 32877691]; CHMP4C (BioGRID) [PMID 31586073]; CIT (BioGRID) [PMID 31586073]; CKB (BioGRID) [PMID 24981860]; CLIP1 (BioGRID) [PMID 35271311]; CLNS1A (BioGRID) [PMID 22939629].
MDH2 interacts with CLPP (BioGRID) [PMID 31056398, 32628020, 32877691]; CLPX (BioGRID) [PMID 32877691]; COPS5 (IntAct/BioGRID) [PMID 21145461]; COQ2 (IntAct/BioGRID) [PMID 29128334]; COQ5 (BioGRID) [PMID 32877691]; CORO1C (BioGRID) [PMID 26344197]; COTL1 (BioGRID) [PMID 26344197]; COX15 (BioGRID) [PMID 32877691]; COX4I1 (BioGRID) [PMID 32877691, 34079125]; COX5A (BioGRID) [PMID 32877691]; COX8A (BioGRID) [PMID 34079125]; CRYAB (BioGRID) [PMID 21152271, 28130664]; CS (BioGRID/HPRD) [PMID 9792662, 32877691, 34079125]; CTTN (IntAct) [PMID 28877994]; CUL7 (BioGRID) [PMID 24711643]; CYLD (BioGRID) [PMID 27591049]; DAP3 (BioGRID) [PMID 32877691]; DAZAP1 (BioGRID) [PMID 26344197]; DBT (BioGRID) [PMID 32877691]; DDRGK1 (BioGRID) [PMID 32807901]; DDX24 (BioGRID) [PMID 35864588]; DDX28 (BioGRID) [PMID 32877691]; DDX54 (BioGRID) [PMID 32877691]; DECR1 (BioGRID) [PMID 32877691]; DERL1 (BioGRID) [PMID 28137758].
MDH2 interacts with DHTKD1 (BioGRID) [PMID 32877691]; DHX30 (BioGRID) [PMID 32877691]; DLAT (BioGRID) [PMID 32877691]; DLST (IntAct/BioGRID) [PMID 29128334, 32877691]; DNM1L (IntAct/BioGRID) [PMID 29128334]; DUX4L9 (BioGRID) [PMID 26816005]; E2F1 (BIND) [PMID 11799067]; E2F4 (BIND) [PMID 11799067, 15525513, 15782160]; EARS2 (BioGRID) [PMID 32877691]; ECH1 (BioGRID) [PMID 32877691]; ECHS1 (BioGRID) [PMID 32877691]; ECI2 (BioGRID) [PMID 32877691]; ECSIT (BioGRID) [PMID 32877691]; EEF1AKMT3 (BioGRID) [PMID 23349634]; ELAC2 (BioGRID) [PMID 32877691]; EMC1 (BioGRID) [PMID 27342126]; EMC2 (BioGRID) [PMID 27342126]; ERAL1 (BioGRID) [PMID 32877691]; ETFA (BioGRID) [PMID 32877691]; ETFB (BioGRID/HPRD) [PMID 18319262, 32877691]; EXD2 (BioGRID) [PMID 32877691]; FAF1 (BioGRID) [PMID 28443643]; FAHD1 (BioGRID) [PMID 31536960]; FANCD2 (BioGRID) [PMID 31180492]; FASTKD1 (BioGRID) [PMID 32877691].
MDH2 interacts with FASTKD2 (BioGRID) [PMID 32877691]; FASTKD5 (BioGRID) [PMID 32877691]; FDX1 (BioGRID) [PMID 32877691]; FDXR (HPRD) [PMID 18319262]; FGD5 (BioGRID) [PMID 33762435]; FH (BioGRID/HPRD) [PMID 2759092]; FHIP2B (IntAct) [PMID 34882091]; FHIT (HPRD) [PMID 18319262]; FLAD1 (BioGRID) [PMID 32877691]; FLI1 (BIND) [PMID 15735734]; FMC1 (BioGRID) [PMID 32877691]; FN1 (IntAct/BioGRID) [PMID 19738201]; FUS (BioGRID) [PMID 25192599]; G2E3 (IntAct/BioGRID) [PMID 30021884]; GABARAP (IntAct) [PMID 20562859]; GABARAPL1 (IntAct) [PMID 20562859]; GABARAPL2 (IntAct) [PMID 20562859]; GADD45GIP1 (BioGRID) [PMID 32877691]; GAPDH (BioGRID) [PMID 31536960]; GARS1 (BioGRID) [PMID 32877691]; GATB (BioGRID) [PMID 32877691]; GATC (BioGRID) [PMID 32877691]; GATD3 (BioGRID) [PMID 32877691]; GCDH (BioGRID) [PMID 32877691]; GCM1 (BIND) [PMID 15864327].
MDH2 interacts with GFM1 (BioGRID) [PMID 32877691]; GLRX2 (BioGRID) [PMID 26344197]; GLS (BioGRID) [PMID 32877691]; GLUD1 (BioGRID) [PMID 32877691]; GOT2 (BioGRID/HPRD) [PMID 2899080, 24981860, 31536960]; GRPEL1 (BioGRID) [PMID 26344197, 32877691]; GRSF1 (BioGRID) [PMID 23473034, 29395067, 32877691]; GRWD1 (BioGRID) [PMID 29991511]; GSK3B (BioGRID) [PMID 30711629]; GTPBP10 (BioGRID) [PMID 32877691]; GTPBP3 (BioGRID) [PMID 32877691]; GUF1 (BioGRID) [PMID 32877691]; H2BC9 (IntAct/BioGRID) [PMID 30021884]; HADH (BioGRID) [PMID 32877691]; HADHA (BioGRID) [PMID 32877691]; HARS2 (BioGRID) [PMID 32877691]; HDAC4 (BioGRID) [PMID 27684187]; HDAC5 (BioGRID) [PMID 21081666]; HEATR3 (BioGRID) [PMID 35271311]; HEXIM1 (BioGRID) [PMID 29845934]; HINT2 (BioGRID) [PMID 32877691]; HNF4A (BIND) [PMID 14988562]; HNRNPA3 (BioGRID) [PMID 32877691]; HNRNPAB (BioGRID) [PMID 32877691]; HNRNPDL (BioGRID) [PMID 32877691].
MDH2 interacts with HNRNPK (BioGRID) [PMID 32877691]; HNRNPL (BioGRID) [PMID 32877691]; HNRNPR (BioGRID) [PMID 32877691]; HNRNPUL1 (BioGRID) [PMID 32877691]; HSCB (BioGRID) [PMID 33957083]; HSD17B10 (IntAct/BioGRID) [PMID 29128334, 32877691]; HSDL2 (BioGRID) [PMID 32877691]; HSPA1A (BioGRID) [PMID 32687490]; HSPA1B (BioGRID) [PMID 32687490]; HSPA7 (BioGRID) [PMID 32687490]; HSPA8 (BioGRID) [PMID 32687490]; HSPB1 (BioGRID) [PMID 28130664]; HSPD1 (IntAct/BioGRID/HPRD) [PMID 18319262, 29568061, 32877691]; HSPE1 (BioGRID/HPRD) [PMID 18319262, 24981860, 32877691, 35831314]; HUWE1 (BioGRID) [PMID 25147182]; IARS2 (BioGRID) [PMID 32877691]; IBA57 (BioGRID) [PMID 32877691]; IDH1 (BioGRID) [PMID 22939629]; IDH3A (BioGRID) [PMID 26344197, 32877691]; IGF2BP3 (BioGRID) [PMID 35031058]; IMMP1L (IntAct/BioGRID) [PMID 31617661]; IMMP2L (IntAct/BioGRID) [PMID 31617661]; INO80B-WBP1 (BioGRID) [PMID 36527092]; ISCU (BioGRID) [PMID 32877691]; ITGA4 (BioGRID) [PMID 22623428].
MDH2 interacts with JUN (BIND/IntAct) [PMID 15546613, 25609649]; KATNIP (IntAct) [PMID 26714646]; KCTD9 (BioGRID) [PMID 36055981]; KGD4 (BioGRID) [PMID 32877691]; KMT2A (BIND) [PMID 15960974]; KRAS (IntAct/BioGRID) [PMID 30194290]; LACTB (IntAct/BioGRID) [PMID 31617661]; LARS2 (BioGRID) [PMID 32877691]; LDHA (BioGRID) [PMID 35831314]; LDHAL6A (BioGRID) [PMID 22939629]; LETM1 (BioGRID) [PMID 32877691]; LINC00632 (BioGRID) [PMID 36527092]; LONP1 (BioGRID) [PMID 32877691]; LOXL2 (BioGRID) [PMID 31409639]; LRPPRC (BioGRID) [PMID 32877691]; LRRK2 (BioGRID) [PMID 31046837]; LYPLAL1 (BioGRID) [PMID 32877691]; LYRM4 (BioGRID) [PMID 32877691]; LYRM7 (BioGRID) [PMID 32877691]; MALSU1 (BioGRID) [PMID 32877691]; MAP1LC3A (IntAct) [PMID 20562859]; MAP3K7 (IntAct/BioGRID) [PMID 32707033]; MAPK13 (IntAct) [PMID 19135240]; MAPT (IntAct) [PMID 35063084]; MCUB (BioGRID) [PMID 32877691].
MDH2 interacts with MCUR1 (BioGRID) [PMID 32877691]; ME2 (BioGRID) [PMID 32877691]; MEPCE (BioGRID) [PMID 29845934]; METTL15 (BioGRID) [PMID 32877691]; METTL17 (BioGRID) [PMID 32877691]; MGME1 (BioGRID) [PMID 32877691]; MIF (BioGRID) [PMID 24981860]; MMAB (BioGRID) [PMID 32877691]; MMGT1 (BioGRID) [PMID 27342126]; MMUT (BioGRID) [PMID 32877691]; MRM3 (BioGRID) [PMID 32877691]; MRPL1 (BioGRID) [PMID 32877691]; MRPL10 (BioGRID) [PMID 32877691]; MRPL11 (BioGRID) [PMID 32877691]; MRPL12 (BioGRID) [PMID 32877691]; MRPL13 (BioGRID) [PMID 32877691]; MRPL14 (BioGRID) [PMID 32877691]; MRPL15 (BioGRID) [PMID 32877691]; MRPL16 (BioGRID) [PMID 32877691]; MRPL17 (BioGRID) [PMID 32877691]; MRPL18 (BioGRID) [PMID 32877691]; MRPL19 (BioGRID) [PMID 32877691]; MRPL2 (BioGRID) [PMID 32877691]; MRPL20 (BioGRID) [PMID 32877691]; MRPL21 (BioGRID) [PMID 32877691].
MDH2 interacts with MRPL22 (BioGRID) [PMID 32877691]; MRPL23 (BioGRID) [PMID 32877691]; MRPL24 (BioGRID) [PMID 32877691]; MRPL27 (BioGRID) [PMID 32877691]; MRPL28 (BioGRID) [PMID 32877691]; MRPL3 (BioGRID) [PMID 32877691]; MRPL30 (BioGRID) [PMID 32877691]; MRPL37 (BioGRID) [PMID 32877691]; MRPL38 (BioGRID) [PMID 32877691]; MRPL39 (BioGRID) [PMID 32877691]; MRPL4 (BioGRID) [PMID 32877691]; MRPL40 (BioGRID) [PMID 32877691]; MRPL41 (BioGRID) [PMID 32877691]; MRPL42 (BioGRID) [PMID 32877691]; MRPL43 (BioGRID) [PMID 32877691]; MRPL44 (BioGRID) [PMID 32877691]; MRPL45 (BioGRID) [PMID 32877691]; MRPL46 (BioGRID) [PMID 32877691]; MRPL47 (BioGRID) [PMID 32877691]; MRPL48 (BioGRID) [PMID 32877691]; MRPL49 (BioGRID) [PMID 32877691]; MRPL50 (BioGRID) [PMID 32877691]; MRPL51 (BioGRID) [PMID 32877691]; MRPL52 (BioGRID) [PMID 32877691]; MRPL53 (BioGRID) [PMID 32877691].
MDH2 interacts with MRPL55 (BioGRID) [PMID 32877691]; MRPL57 (BioGRID) [PMID 32877691]; MRPL58 (BioGRID) [PMID 32877691]; MRPL9 (BioGRID) [PMID 32877691]; MRPS10 (BioGRID) [PMID 32877691]; MRPS11 (BioGRID) [PMID 32877691]; MRPS12 (BioGRID) [PMID 32877691]; MRPS14 (BioGRID) [PMID 32877691]; MRPS16 (BioGRID) [PMID 32877691]; MRPS17 (BioGRID) [PMID 32877691]; MRPS18A (BioGRID) [PMID 32877691]; MRPS18B (BioGRID) [PMID 32877691]; MRPS18C (BioGRID) [PMID 32877691]; MRPS2 (BioGRID) [PMID 32877691]; MRPS21 (BioGRID) [PMID 32877691]; MRPS22 (BioGRID) [PMID 32877691]; MRPS23 (BioGRID) [PMID 32877691]; MRPS24 (BioGRID) [PMID 32877691]; MRPS25 (BioGRID) [PMID 32877691]; MRPS26 (BioGRID) [PMID 32877691]; MRPS27 (BioGRID) [PMID 32877691]; MRPS28 (BioGRID) [PMID 22939629, 32877691]; MRPS30 (BioGRID) [PMID 32877691]; MRPS31 (BioGRID) [PMID 32877691]; MRPS33 (BioGRID) [PMID 32877691].
MDH2 interacts with MRPS34 (BioGRID) [PMID 32877691]; MRPS35 (BioGRID) [PMID 32877691]; MRPS5 (BioGRID) [PMID 32877691]; MRPS6 (BioGRID) [PMID 32877691]; MRPS7 (BioGRID) [PMID 32877691]; MRPS9 (BioGRID) [PMID 32877691]; MRRF (BioGRID) [PMID 32877691]; MRS2 (BioGRID) [PMID 32877691]; MT-CO2 (BioGRID) [PMID 32877691]; MTERF3 (BioGRID) [PMID 32877691]; MTG2 (BioGRID) [PMID 32877691]; MTHFD1L (BioGRID) [PMID 32877691]; MTHFD2 (BioGRID) [PMID 32877691]; MTIF2 (BioGRID) [PMID 32877691]; MTIF3 (BioGRID) [PMID 32877691]; MTNAP1 (BioGRID) [PMID 32877691]; MTRES1 (BioGRID) [PMID 32877691]; MTRF1 (BioGRID) [PMID 32877691]; MTRF1L (BioGRID) [PMID 32877691]; MYH9 (BioGRID) [PMID 35271311]; MYLK (IntAct/BioGRID) [PMID 32707033]; MYLK4 (IntAct/BioGRID) [PMID 32707033]; NAA40 (BioGRID) [PMID 33916271]; NADK2 (BioGRID) [PMID 32877691]; NAPA (IntAct) [PMID 28877994].
MDH2 interacts with NAPG (IntAct) [PMID 28877994]; NDN (IntAct/BioGRID) [PMID 32529326]; NDUFA12 (BioGRID) [PMID 32877691]; NDUFA13 (BioGRID) [PMID 32877691]; NDUFA2 (BioGRID) [PMID 32877691]; NDUFA5 (BioGRID) [PMID 32877691]; NDUFA6 (BioGRID) [PMID 32877691]; NDUFA7 (BioGRID) [PMID 32877691]; NDUFA9 (BioGRID) [PMID 32877691]; NDUFAB1 (BioGRID) [PMID 32877691]; NDUFAF1 (BioGRID) [PMID 32877691]; NDUFAF2 (BioGRID) [PMID 32877691]; NDUFAF3 (BioGRID) [PMID 32877691]; NDUFAF4 (BioGRID) [PMID 32877691]; NDUFAF5 (BioGRID) [PMID 32877691]; NDUFS1 (BioGRID/HPRD) [PMID 6439716, 32877691]; NDUFS2 (BioGRID) [PMID 32877691]; NDUFS3 (BioGRID) [PMID 32877691]; NDUFS4 (BioGRID) [PMID 32877691]; NDUFS6 (BioGRID) [PMID 32877691]; NDUFS7 (BioGRID) [PMID 32877691]; NDUFS8 (BioGRID) [PMID 32877691]; NDUFV1 (BioGRID) [PMID 32877691]; NDUFV2 (BioGRID) [PMID 32877691]; NDUFV3 (BioGRID) [PMID 32877691].
MDH2 interacts with NEDD4 (IntAct/BioGRID) [PMID 24981860]; NFATC1 (BioGRID) [PMID 27637333]; NFS1 (BioGRID) [PMID 32877691]; NIPSNAP1 (BioGRID) [PMID 32877691]; NIPSNAP2 (BioGRID) [PMID 32877691]; NME4 (BioGRID) [PMID 32877691]; NMRAL1 (BioGRID) [PMID 31796584]; NNT (BioGRID) [PMID 32877691]; NOA1 (BioGRID) [PMID 32877691]; NRAS (IntAct) [PMID 30194290]; NT5DC2 (BioGRID) [PMID 32877691]; NTRK1 (BioGRID) [PMID 25921289]; NUDC (BioGRID) [PMID 26344197]; OAT (BioGRID) [PMID 32877691]; OBSL1 (BioGRID) [PMID 24711643]; OGDH (BioGRID) [PMID 32877691]; OGDHL (BioGRID) [PMID 32877691]; OXA1L (BioGRID) [PMID 32877691]; OXCT1 (BioGRID) [PMID 32877691]; PAK4 (IntAct) [PMID 29100370]; PAM16 (BioGRID) [PMID 32877691]; PARK7 (IntAct/BioGRID) [PMID 29128334]; PARL (IntAct/BioGRID) [PMID 31617661]; PARP1 (BioGRID) [PMID 35013556]; PC (BioGRID/HPRD) [PMID 8349677].
MDH2 interacts with PCNA (IntAct/BioGRID) [PMID 20849852]; PDE12 (BioGRID) [PMID 32877691]; PDHA1 (IntAct/BioGRID) [PMID 29128334, 32877691, 34079125]; PDHB (BioGRID) [PMID 32877691]; PDHX (BioGRID) [PMID 32877691]; PDIA3 (BioGRID) [PMID 24981860]; PDK1 (BioGRID) [PMID 32877691]; PDK3 (BioGRID) [PMID 32877691]; PDPR (BioGRID) [PMID 32877691]; PEBP1 (IntAct/BioGRID) [PMID 31980649]; PER2 (BioGRID) [PMID 35122331]; PFN1 (BioGRID) [PMID 24981860]; PHB1 (BioGRID) [PMID 32877691]; PHB2 (BioGRID) [PMID 32877691]; PHGDH (IntAct/BioGRID) [PMID 28877994, 35271311]; PHOSPHO1 (IntAct/BioGRID) [PMID 28330616]; PIAS1 (BioGRID) [PMID 34537242]; PINK1 (BioGRID) [PMID 31300519]; PKM (BioGRID) [PMID 31536960]; PLEKHA7 (IntAct) [PMID 28877994]; PMPCA (BioGRID) [PMID 32877691]; PMPCB (BioGRID) [PMID 32877691]; PNPLA8 (BioGRID) [PMID 32877691]; PNPT1 (BioGRID) [PMID 32877691]; POLDIP2 (BioGRID) [PMID 32877691].
MDH2 interacts with POLG (BioGRID) [PMID 32877691]; POLR2A (BIND) [PMID 15899964]; POLRMT (BioGRID) [PMID 32877691]; PPA2 (BioGRID) [PMID 32877691]; PPIF (BioGRID) [PMID 32877691]; PPME1 (BioGRID) [PMID 26499835]; PPP1CA (IntAct) [PMID 25593058]; PPT1 (BioGRID) [PMID 26217791]; PRDX1 (BioGRID) [PMID 31536960]; PRDX3 (BioGRID) [PMID 32877691]; PRDX5 (BioGRID) [PMID 31536960]; PREPL (BioGRID) [PMID 32877691]; PRKCZ (IntAct/BioGRID) [PMID 32707033]; PRKD2 (IntAct/BioGRID) [PMID 32707033]; PRKN (IntAct/BioGRID) [PMID 23503661, 25959826]; PRMT1 (BioGRID) [PMID 34728620]; PSMA1 (BioGRID) [PMID 36527092]; PSMA3 (BioGRID) [PMID 22079093]; PSMD4 (BioGRID) [PMID 12601813]; PTCD3 (BioGRID) [PMID 32877691]; PTMA (BioGRID) [PMID 24981860]; PTPMT1 (BioGRID) [PMID 32877691]; PUS1 (BioGRID) [PMID 32877691]; PYCR1 (BioGRID) [PMID 32877691]; PYCR2 (BioGRID) [PMID 32877691].
MDH2 interacts with QRSL1 (BioGRID) [PMID 32877691]; QSOX2 (BioGRID) [PMID 26344197]; RAB10 (BioGRID) [PMID 26344197]; RAF1 (BioGRID) [PMID 36244648]; RARS2 (BioGRID) [PMID 32877691]; RBFA (BioGRID) [PMID 32877691]; RBL2 (BIND) [PMID 15525513]; RBM39 (BioGRID) [PMID 28302793]; RBMX (BioGRID) [PMID 32877691]; RECQL4 (BioGRID) [PMID 29229926]; RHOG (BioGRID) [PMID 31871319]; RIPK4 (IntAct/BioGRID) [PMID 32707033]; RNF8 (BioGRID) [PMID 35831895]; RPA3 (BioGRID) [PMID 32877691]; RPN1 (IntAct) [PMID 28877994]; RPRD1B (IntAct) [PMID 28877994]; RPSA (IntAct) [PMID 28877994]; RPUSD3 (BioGRID) [PMID 32877691]; RPUSD4 (BioGRID) [PMID 32877691]; RRBP1 (IntAct) [PMID 28877994]; RSPRY1 (IntAct) [PMID 28877994]; RTN4IP1 (BioGRID) [PMID 32877691]; SAFB (IntAct) [PMID 28877994]; SATB1-AS1 (BioGRID) [PMID 36527092]; SDC4 (IntAct) [PMID 28877994].
MDH2 interacts with SDHA (BioGRID) [PMID 26344197, 32877691]; SDHAF3 (BioGRID) [PMID 32877691]; SDHB (BioGRID) [PMID 26344197, 32877691]; SEC13 (IntAct) [PMID 28877994]; SEC23A (IntAct) [PMID 28877994]; SEC23B (IntAct) [PMID 28877994]; SEC24C (IntAct) [PMID 28877994]; SEH1L (IntAct) [PMID 28877994]; SEMA7A (IntAct) [PMID 28877994]; SEPHS1 (IntAct) [PMID 28877994]; SEPTIN2 (IntAct) [PMID 28877994]; SEPTIN7 (IntAct) [PMID 28877994]; SERPINH1 (IntAct/BioGRID) [PMID 22939629, 26344197, 28877994]; SET (IntAct) [PMID 28877994]; SETD1A (IntAct) [PMID 28877994]; SF1 (IntAct) [PMID 28877994]; SFPQ (IntAct) [PMID 28877994]; SFXN1 (BioGRID) [PMID 34079125]; SGF29 (IntAct) [PMID 28877994]; SGTA (IntAct) [PMID 28877994]; SH3GL1 (IntAct) [PMID 28877994]; SH3KBP1 (IntAct) [PMID 28877994]; SHANK3 (IntAct/BioGRID) [PMID 21653829]; SHKBP1 (IntAct) [PMID 28877994]; SHMT2 (BioGRID) [PMID 32877691].
MDH2 interacts with SIM2 (BIND) [PMID 11782478]; SIPA1L3 (IntAct) [PMID 28877994]; SLBP (IntAct) [PMID 28877994]; SLC30A9 (BioGRID) [PMID 32877691]; SLFN11 (BioGRID) [PMID 33863777]; SLIRP (BioGRID) [PMID 32877691]; SMN1 (IntAct) [PMID 28877994]; SMN2 (IntAct) [PMID 28877994]; SMTN (IntAct) [PMID 28877994]; SNRNP70 (IntAct) [PMID 28877994]; SNW1 (IntAct) [PMID 28877994]; SNX9 (IntAct) [PMID 28877994]; SOAT1 (IntAct/BioGRID) [PMID 29128334]; SOD1 (IntAct/BioGRID) [PMID 24981860, 26344197, 29128334]; SORBS1 (IntAct) [PMID 28877994]; SORBS2 (IntAct) [PMID 28877994]; SOX2 (BioGRID) [PMID 34732716]; SPINT1 (IntAct) [PMID 28877994]; SPTAN1 (IntAct) [PMID 28877994]; SPTBN1 (IntAct) [PMID 28877994]; SQSTM1 (IntAct) [PMID 28877994]; SRC (IntAct) [PMID 28877994]; SRRM2 (IntAct) [PMID 28877994]; SRRT (IntAct) [PMID 28877994]; SSBP1 (BioGRID) [PMID 32877691].
MDH2 interacts with SSR1 (IntAct) [PMID 28877994]; STOML2 (IntAct/BioGRID) [PMID 28877994, 32877691]; STON2 (IntAct) [PMID 28877994]; SUCLA2 (BioGRID) [PMID 32877691]; SUCLG1 (BioGRID) [PMID 32877691]; SUPV3L1 (BioGRID) [PMID 32877691]; SUZ12 (BIND) [PMID 15225548]; SYNCRIP (BioGRID) [PMID 32877691]; TACO1 (BioGRID) [PMID 32877691]; TAF1 (BIND) [PMID 15899964]; TANK (IntAct/BioGRID) [PMID 30561431]; TBRG4 (BioGRID) [PMID 32877691]; TENT5C (BioGRID) [PMID 32963011]; TFAM (BioGRID) [PMID 32877691]; TFCP2 (BioGRID) [PMID 31501420]; THEM4 (BioGRID) [PMID 32877691]; THG1L (BioGRID) [PMID 32877691]; THNSL1 (BioGRID) [PMID 32877691]; TIMM13 (BioGRID) [PMID 31536960]; TIMM44 (BioGRID) [PMID 32877691]; TMEM70 (BioGRID) [PMID 32877691]; TNS4 (BioGRID) [PMID 35831314]; TOLLIP (BioGRID) [PMID 33545068]; TPI1 (BioGRID) [PMID 24981860]; TRAP1 (BioGRID) [PMID 34079125].
MDH2 interacts with TRIM25 (IntAct/BioGRID) [PMID 22810585, 29117863]; TRIM26 (BioGRID) [PMID 33869196]; TRIM67 (BioGRID) [PMID 36215168]; TRMT10C (BioGRID) [PMID 32877691]; TRMT11 (BioGRID) [PMID 32877691]; TRMT5 (BioGRID) [PMID 32877691]; TRMT61B (BioGRID) [PMID 32877691]; TRUB2 (BioGRID) [PMID 32877691]; TSFM (BioGRID) [PMID 32877691]; TUFM (BioGRID) [PMID 32877691]; TWNK (BioGRID) [PMID 32877691]; U2AF2 (BioGRID) [PMID 26641092]; UBE2L3 (BioGRID) [PMID 26344197]; UCHL3 (BioGRID) [PMID 30559450]; UFL1 (BioGRID) [PMID 32807901]; UFM1 (BioGRID) [PMID 26344197]; VARS2 (BioGRID) [PMID 32877691]; VCAM1 (IntAct/BioGRID) [PMID 19738201, 22623428]; VCP (BioGRID) [PMID 35562734]; VIRMA (BioGRID) [PMID 29507755]; VWA8 (BioGRID) [PMID 32877691]; WARS1 (IntAct/BioGRID/HPRD) [PMID 16169070]; WARS2 (BioGRID) [PMID 32877691]; YAP1 (BioGRID) [PMID 31501420]; YARS2 (BioGRID) [PMID 32877691].
MDH2 interacts with YKT6 (BioGRID) [PMID 26344197]; ZBP1 (IntAct/BioGRID) [PMID 30833792]; ZC3H18 (BioGRID) [PMID 29298432]; ZFP36L2 (BioGRID) [PMID 29449217]; ZRANB1 (BioGRID) [PMID 35944360].